# CACNA2D1 IDG ionchannel ARCHS4 coexpression

Organism: Homo sapiens
Source: Enrichr library ARCHS4 IDG Coexp
Set type: genes whose expression correlates most with the named gene across public RNA-seq samples
Resource: http://amp.pharm.mssm.edu/archs4

Genes (299):
PEBP4, SNTA1, CIPC, ATP1A2, SHISA4, MEF2C, RPL7P3, FNDC5, FLNC, CA3, MLIP, SEMA6C, PPP1R1A, SVIL, UBR3, LRRC7, SYNPO2L, KALRN, SORBS1, SYNPO, RBM24, AGL, MYL1, ADCY2, PRKG1,
MYH7, ZNF106, DHRS7C, CACNB1, UCP3, ANKRD23, SLC25A12, AKAP6, LRRC14B, CAV3, ART1, RBFOX2, LMCD1, TXLNB, PACSIN3, SLN, PTP4A3, MYBPC2, TMEM38A, PLPP7, DPYSL3, PDLIM3, FBXO40, ASB2, BIN1,
CKM, DUSP26, ACHE, TRIM54, FHL3, IL17D, RTN2, LBX1, ARHGAP21, DDIT4L, STAC3, MYOM2, ACTN2, ALPK3, NFE2L1, HJV, VGLL2, MYOT, RP11-451G4.2, BTBD1, NNT, DUSP29, HSPB6, SPTB, KIF13A,
MYF6, SMCO1, PCLO, PPP2R3A, MYL3, SGCB, TNNC2, ATP2A2, AC096949.1, DST, ZYG11B, FYCO1, MYLK2, NRAP, AC013461.1, PROB1, SMYD1, SYNM, GPD1L, PPP3CB, CTNNA3, COQ8A, TRIM2, PHKA1, PPFIA2,
CALML6, KBTBD13, LRRC39, PERM1, SAMD4A, MYL11, ATP9A, CASQ2, GRIA2, SH3BGR, TBX15, PTPRD, NT5C1A, ACTA1, RYR1, MYADML2, TTN, KLHL40, SEPTIN3, TNNI2, ANK3, FITM1, FABP3, PLXNA4, OBSCN,
PLN, KIAA0408, TRIM63, KLHL31, LONRF2, MYPN, DIP2C, AMPD1, SCHIP1, HERC1, ZFYVE9, MYOZ1, IDI2, TCAP, CAP2, ADSS1, POPDC3, ROBO1, SACS, DUSP13B, TMEM178B, NDUFS1, TMOD4, TMOD2, CMYA5,
TNNT3, MYH2, OPTN, SGCD, PKIA, CEP170, CORO6, USP13, TACC2, ASB5, MYL2, CAND2, PPM1L, SYPL2, LDB3, ADPRHL1, PFKFB1, MB, PYGO1, ATP2A1, RPL3L, PGAM2, KLHL24, SYNPO2, LRRC2,
DCAF6, COX6A2, PDE4DIP, SCN2A, HSPB8, PPP1R3C, KCNJ12, DNAAF9, SMTNL2, MYOZ3, TRDN, UNC45B, NCAM1, ADGRL3, S100A1, PPDPFL, CLIC5, DES, EBF1, FHL1, CHL1, MYOM1, SRL, FILIP1, RBFOX1,
GRIN2B, TNNC1, FBXO32, NMRK2, APOBEC2, ATP1B4, PRKAA2, RP11-766F14.2, CAPN3, RTN4, ART3, LMOD2, MAP2, YIPF7, PYGM, WI2-1896O14.1, RHOBTB1, PIP4K2B, CFL2, CSRNP3, KLHL41, MYBPC1, HHATL, TPM2, SMPX,
MAP4, MAPT, CAMSAP2, ANKRD2, KIF5C, TLN2, PAFAH1B1, TNNT1, MYH1, SLC25A4, PPP1R3A, LRRC30, CACNA1S, CSRP3, ASB10, DCLK1, XPO4, JPH1, CTXN3, SCN4A, NEB, CASTOR2, C10orf71, ATP8A1, PGM1,
TCEA3, CKMT2, JPH2, ANK2, CH17-472G23.4, KCNJ11, PRKAG3, LRRC20, TMEM52, MSS51, COX7A1, DNAJB5, FILIP1L, MYOM3, MYOZ2, DMD, CASTOR3P, CACNG1, XIRP1, CASQ1, RP3-403A15.5, CADM2, KLHL38, TNNI1, TTLL7,
NSG2, FXYD1, ENO3, ASB11, STYXL2, SPEG, KIF1B, MYLK4, PFKM, ABLIM2, CLCN4, KBTBD12, SGCG, CLCN1, ACTN3, FBP2, SGCA, SMTNL1, HRC, TEAD1, AGBL1, MYO18B, KIDINS220, ABRA
